microRNA: cfa-miR-8832
Species: Canis lupus familiaris
Database: miRDB v6.0
Method: targets predicted by MirTarget, scored from 50 to 100; a score above 80 is most likely real

Predicted targets, score 80 to 90 (34):
- FRMD8 (FERM domain containing 8)
- SEMA4G (semaphorin 4G)
- MAL (mal, T cell differentiation protein)
- TNS1 (tensin 1)
- C25H2orf72 (chromosome 25 C2orf72 homolog)
- ZFYVE27 (zinc finger FYVE-type containing 27)
- REPIN1 (replication initiator 1)
- DEDD2 (death effector domain containing 2)
- SMG6 (SMG6 nonsense mediated mRNA decay factor)
- GATA2 (GATA binding protein 2)
- ZDHHC5 (zDHHC palmitoyltransferase 5)
- UBTD1 (ubiquitin domain containing 1)
- TNFSF8 (TNF superfamily member 8)
- P2RY13 (purinergic receptor P2Y13)
- CTNND1 (catenin delta 1)
- DOC2A (double C2 domain alpha)
- CNKSR1 (connector enhancer of kinase suppressor of Ras 1)
- EEA1 (early endosome antigen 1)
- KCNN4 (potassium calcium-activated channel subfamily N member 4)
- GRB2 (growth factor receptor bound protein 2)
- ACVRL1 (activin A receptor like type 1)
- FMN1 (formin 1)
- KPNA6 (karyopherin subunit alpha 6)
- TRARG1 (trafficking regulator of GLUT4 (SLC2A4) 1)
- CREBBP (CREB binding protein)
- ZDHHC15 (zinc finger DHHC-type palmitoyltransferase 15)
- ARIH2 (ariadne RBR E3 ubiquitin protein ligase 2)
- SPATA2 (spermatogenesis associated 2)
- OCEL1 (occludin/ELL domain containing 1)
- CPNE5 (copine 5)
- MAPK10 (mitogen-activated protein kinase 10)
- SCNN1A (sodium channel epithelial 1 subunit alpha)
- KIAA1191 (KIAA1191)
- VPS39 (VPS39 subunit of HOPS complex)

Predicted targets, score 90 to 100 (15):
CFL1, CADM3, INPP1, ABTB2, THRA, LOC489911, LOC479822, PFKFB4, PAX5, RAPGEFL1, GNAO1, ADGRG5, CYP2S1, FAM78A, SH3PXD2B

Transcript models since retired from RefSeq, score 80 or more (67):
- XM_005630214
- XM_005621477
- XM_014119974
- XM_005621478
- XM_005638522
- XM_014119555
- XM_014110391
- XM_014114353
- XM_014116843
- XM_005640629
- XM_005642406
- XM_005632576
- XM_014110922
- XM_005640634
- XM_014121509
- XM_014119255
- XM_005636803
- XM_014108323
- XM_014114652
- XM_005631660
- XM_014121510
- XM_014111256
- XM_014112414
- XM_014114583
- XM_014114650
- XM_014116842
- XM_003433264
- XM_014110928
- XM_005637253
- XM_014110547
- XM_005636327
- XM_014114582
- XM_005616753
- XM_543973
- XM_014114580
- XM_005640636
- XM_014114581
- XM_005632577
- XM_005636802
- XM_005631045
- XM_014108033
- XM_014109493
- XM_005640635
- XM_014121682
- XM_014112501
- XM_014114653
- XM_014121512
- XM_014110924
- XM_005636804
- XM_014110926
- XM_005631962
- XM_014116479
- XM_534796
- XM_005629648
- XM_014119877
- XM_005640637
- XM_014109895
- XM_014110388
- XM_014109492
- XM_005617520
- XM_014114753
- XM_014110923
- XM_014114654
- XM_014121140
- XM_014119878
- XM_014110927
- XM_014107924
